Organism: Drosophila melanogaster
Source: Alliance of Genome Resources curated wild-type expression

Genes expressed here (1):
- VGlut (Vesicular glutamate transporter): (adult stage, in situ reporter) PMID:21573163

Structure: lobula columnar neuron LC5
Lobula columnar neuron that branches in lobula layer 5 with the branches forming fine terminal arbors in lobula layers 4, 5 and 6. It seems to be capable of both glutamatergic and GABAergic neurotransmission.
Identifier: FBbt:00003875
Synonyms: LC5; lobula columnar neuron Lcn5; lobular columnar neuron Lcn5
Parent terms: is a lobula columnar neuron; is a adult GABAergic neuron; is a adult glutamatergic neuron
